Leukocytes, Multiple tissues
Mus musculus, singleCellBase

Papers: Single-Cell Transcriptome Atlas of Murine Endothelial cellss
Tissue: Multiple tissues

Markers, PMID 32059779 (1):
- Ptprc (protein tyrosine phosphatase receptor type C)
